Organism: Drosophila melanogaster
Source: Alliance of Genome Resources curated wild-type expression

Genes expressed here (1):
- vvl (ventral veins lacking): (embryonic stage 15, immunohistochemistry) PMID:7828848; (embryonic stage 14, immunohistochemistry) PMID:7828848; 2 more

Structure: abdominal 7 larval oenocyte group
Any abdominal larval oenocyte group (FBbt:00001695) that is part of some abdominal segment 7 (FBbt:00000028).
Identifier: FBbt:00001702
Parent terms: is a abdominal larval oenocyte group; part of larval abdominal segment 7
